Organism: Homo sapiens
Source: Enrichr library OMIM Expanded
Set type: genes associated with a disease
Resource: http://www.omim.org/downloads

Genes (91):
PPARA, CELIAC7, SMAD1, VIPR1, PPP2CA, STAT3, CELIAC5, PTPRU, CELIAC12, CAV1, EP300, BUB1, CTLA4, THRA, LHCGR, ADCY2, DRD2, AKAP13, HNF1A, PIK3R1, FOS, NR2F1, PTPN13, MEN1, CAV3,
ADCY1, CELIAC8, CGA, POU2F1, JAK1, CTNNB1, GIPC1, IGF1R, RELA, CTBP1, AHR, CELIAC9, NHERF1, HLA-DQA1, NCOR2, CELIAC13, TSHR, JAK2, TSHB, EGFR, CELIAC11, CSNK2A2, PTGIR, GNAI2, CREBBP,
CRHR1, ARHGEF4, CELIAC6, FUS, CEBPA, NFKB1, CELIAC2, AXIN2, MYO9B, HSP90AA1, APC, HDAC2, RGS18, CSNK2A1, AIP, HLA-DQB1, GTF2B, CREB1, GNAQ, HNF1B, DRD1, CDX2, KPNA2, PRKACA, ADRB2,
PTK2, PLAG1, HNF4A, IQGAP1, GNAS, ADORA2A, CCND1, CDK1, OPRD1, LHB, HMGA2, CXCR2, ADCY5, ARNT, TFAP2A, PTPRK

Gene set: celiac disease
